Phenotype: decreased isochromosome formation
Species: Schizosaccharomyces pombe
Database: PomBase single-locus phenotype annotations
Description: A cell phenotype in which isochromosome formation occurs less frequently than in wild type cells. In isochromosome formation, one chromosome arm is lost and the other arm is duplicated in its place.
Identifier: FYPO:0007423
Synonyms: decreased isochromosome formation during vegetative growth; decreased occurrence of isochromosome formation; reduced isochromosome formation
Parent terms: is a decreased gross chromosomal rearrangement

Genes whose perturbation gives this phenotype (1):
- rad52 (DNA recombination mediator Rad52 (previously Rad22)): rad52delta (deletion, reporter gene assay) PMID:32355220; rad52-R45K (amino_acid_mutation, Not assayed or wild type, Other) PMID:34292936; rad52-R45K (amino_acid_mutation, Not assayed or wild type, reporter gene assay) PMID:32355220
